Organism: Homo sapiens
Source: Harmonizome dataset DisGeNET Gene-Disease Associations
Set type: disease
Association: gene-disease associations curated from genetic association studies
Measurement: genetic association by data aggregation from genome-wide association and other genetic association studies

Genes (23):
IL4 ICAM1 CASP9 CSF2 IL27RA KITLG PLA2G2E KIT HDC IL13 IL6ST NGF CTLA4 IL2 NGFR TP53 TLR3 LRPPRC HS2ST1 MMP9 SERPINB6 SLC5A6 LMLN

Gene set: Benign Mastocytoma
Link: https://www.disgenet.org/browser/0/1/0/C2242987
